# RFXAP

Organism: Homo sapiens
Source: miEAA, miRTarBase mature

microRNAs (22):
- hsa-miR-20a-5p
- hsa-miR-130a-3p
- hsa-miR-301a-3p
- hsa-miR-130b-3p
- hsa-miR-212-3p
- hsa-miR-93-5p
- hsa-miR-454-3p
- hsa-miR-218-5p
- hsa-miR-106b-5p
- hsa-miR-106a-5p
- hsa-miR-20b-5p
- hsa-miR-519c-3p
- hsa-miR-4295
- hsa-miR-3666
- hsa-miR-301b-3p
- hsa-miR-519a-3p
- hsa-miR-519b-3p
- hsa-miR-519d-3p
- hsa-miR-520g-3p
- hsa-miR-520h
- hsa-miR-526b-3p
- hsa-miR-17-5p
